Organism: Rattus norvegicus
Source: Gene Ontology annotations
Aspect: biological process
Evidence codes: ISO sequence orthology

Genes annotated directly (1):
- Shox2 (SHOX homeobox 2): involved in, ISO

Further genes annotated to more specific terms (1):
Mef2c

GO term: sinoatrial valve development
The progression of the sinoatrial valve over time, from its formation to the mature structure.
Identifier: GO:0003172
Synonyms: SA valve development
Parent terms: is a heart valve development
Child terms with annotated genes: sinoatrial valve morphogenesis (1)
